GO term: hippo signaling
Species: Rattus norvegicus
Database: Gene Ontology annotations
Description: An intracellular signaling cascade that starts with the activation of hippo (STK4/MST1 and STK3/MST2 in mammals and hpo kinase in Drosophila). Hippo then phosphorylates LATS1/2, which in turn phosphoylates the transcriptional co-activator YAP1 (yki in Drosophila), leading to its cytosolic retention and/or degradation.
Identifier: GO:0035329
Synonyms: hippo signal transduction; hippo signaling pathway
Parent terms: is a intracellular signal transduction
Aspect: biological process
Evidence codes: IBA biological aspect of ancestor; IEA electronic annotation; ISO sequence orthology; ISS sequence or structural similarity

Genes annotated directly (20):
- Tead4 (TEA domain transcription factor 4): involved in, IEA; IBA; ISO
- Sav1 (salvador family WW domain containing protein 1): acts upstream of or within, ISO | involved in, IEA; ISS; IBA; ISO
- Tead3 (TEA domain transcription factor 3): involved in, IEA; ISO
- Amotl1 (angiomotin-like 1): involved in, IBA
- Stk3 (serine/threonine kinase 3): involved in, ISS; IBA; IEA; ISO
- Tead1 (TEA domain transcription factor 1): acts upstream of or within, ISO | involved in, IEA; ISO
- Amot (angiomotin): acts upstream of or within, ISO | involved in, IBA
- Yap1 (Yes1 associated transcriptional regulator): acts upstream of or within, ISO | involved in, IBA; IEA; ISO
- Lats1 (large tumor suppressor kinase 1): acts upstream of or within, ISO | involved in, IBA; IEA; ISO
- Mob1al1 (MOB kinase activator 1A like 1): involved in, IBA
- Dchs1 (dachsous cadherin-related 1): involved in, ISS; IEA; ISO
- Amotl2 (angiomotin like 2): acts upstream of or within, ISO | involved in, IBA
- Stk4 (serine/threonine kinase 4): acts upstream of or within, ISO | involved in, IEA; ISO
- Mob1b (MOB kinase activator 1B): involved in, IBA; ISO
- Dchs2 (dachsous cadherin-related 2): involved in, IEA
- Wwc2 (WW and C2 domain containing 2): involved in, IEA; ISO
- Lats2 (large tumor suppressor kinase 2): acts upstream of or within, ISO | involved in, IBA; IEA; ISO
- Wwtr1 (WW domain containing transcription regulator 1): involved in, IBA; IEA; ISO
- Mob1a (MOB kinase activator 1A): involved in, IBA; ISO
- Fat4 (FAT atypical cadherin 4): involved in, IEA; ISO

Genes annotated directly: involved in, ISO (4):
Nf2, Tead2, Wwc1, Wwc3
